Organism: Homo sapiens
Source: miEAA, GO Annotations indirect mature

microRNAs (510):
hsa-miR-4697-3p, hsa-miR-6731-5p, hsa-miR-1185-2-3p, hsa-miR-3202, hsa-miR-432-3p, hsa-miR-6852-5p, hsa-miR-144-3p, hsa-miR-6811-3p, hsa-miR-296-3p, hsa-miR-122-5p, hsa-miR-4744, hsa-miR-6780b-5p, hsa-miR-6861-5p, hsa-miR-1253, hsa-miR-16-5p, hsa-miR-6882-3p, hsa-miR-532-5p, hsa-miR-10a-5p, hsa-miR-6875-5p, hsa-miR-27b-5p, hsa-miR-6821-5p, hsa-miR-130a-3p, hsa-miR-6081, hsa-miR-409-3p, hsa-miR-6815-3p,
hsa-miR-4646-3p, hsa-miR-548e-3p, hsa-miR-4758-3p, hsa-miR-99b-5p, hsa-miR-3191-3p, hsa-miR-548e-5p, hsa-miR-203a-3p, hsa-miR-4688, hsa-miR-455-3p, hsa-miR-1343-3p, hsa-miR-5580-3p, hsa-miR-136-3p, hsa-miR-6783-3p, hsa-miR-4325, hsa-miR-5690, hsa-miR-8082, hsa-miR-3689a-3p, hsa-miR-186-5p, hsa-miR-3650, hsa-miR-4715-5p, hsa-miR-6516-5p, hsa-miR-6735-5p, hsa-miR-4700-5p, hsa-miR-4757-5p, hsa-miR-1207-5p,
hsa-miR-4435, hsa-miR-454-3p, hsa-miR-512-5p, hsa-miR-548b-3p, hsa-miR-1913, hsa-miR-548f-3p, hsa-miR-143-5p, hsa-miR-181a-5p, hsa-miR-5011-5p, hsa-miR-7974, hsa-miR-646, hsa-miR-6130, hsa-miR-4652-5p, hsa-miR-4295, hsa-miR-3133, hsa-miR-542-3p, hsa-miR-1180-3p, hsa-miR-4540, hsa-miR-26b-3p, hsa-miR-6834-5p, hsa-miR-122b-5p, hsa-miR-873-5p, hsa-miR-589-5p, hsa-miR-3681-3p, hsa-miR-297,
hsa-miR-3689c, hsa-miR-603, hsa-miR-5688, hsa-miR-7843-5p, hsa-miR-548t-5p, hsa-miR-3613-3p, hsa-miR-1976, hsa-miR-6733-3p, hsa-miR-3666, hsa-miR-6747-3p, hsa-miR-664a-3p, hsa-miR-4271, hsa-miR-205-5p, hsa-miR-337-5p, hsa-miR-6133, hsa-miR-4739, hsa-miR-6743-5p, hsa-miR-30a-5p, hsa-miR-6742-3p, hsa-miR-93-5p, hsa-miR-128-3p, hsa-miR-6867-5p, hsa-miR-30c-5p, hsa-miR-6878-5p, hsa-miR-33a-5p,
hsa-miR-216a-3p, hsa-miR-6755-5p, hsa-miR-22-5p, hsa-miR-4768-3p, hsa-miR-3662, hsa-miR-4309, hsa-miR-4697-5p, hsa-miR-26a-1-3p, hsa-miR-25-3p, hsa-miR-17-5p, hsa-miR-6089, hsa-miR-4726-3p, hsa-miR-7153-3p, hsa-miR-6846-5p, hsa-miR-2116-5p, hsa-miR-5196-5p, hsa-miR-6509-3p, hsa-miR-1-3p, hsa-miR-6779-5p, hsa-miR-652-3p, hsa-miR-574-5p, hsa-miR-4786-5p, hsa-miR-6895-3p, hsa-miR-6804-5p, hsa-let-7f-2-3p,
hsa-miR-4448, hsa-miR-301a-3p, hsa-miR-20a-3p, hsa-miR-3944-5p, hsa-miR-1229-3p, hsa-miR-548am-3p, hsa-miR-2861, hsa-miR-4729, hsa-miR-610, hsa-miR-4695-5p, hsa-miR-4429, hsa-miR-7112-5p, hsa-miR-30e-5p, hsa-miR-181c-5p, hsa-miR-651-3p, hsa-miR-7151-5p, hsa-miR-193a-3p, hsa-miR-202-5p, hsa-miR-657, hsa-miR-9-3p, hsa-miR-6083, hsa-miR-744-5p, hsa-miR-588, hsa-miR-4504, hsa-miR-33b-5p,
hsa-miR-222-3p, hsa-miR-4722-5p, hsa-miR-195-5p, hsa-miR-378a-5p, hsa-miR-4790-3p, hsa-miR-324-5p, hsa-miR-200a-3p, hsa-miR-5008-5p, hsa-miR-5699-5p, hsa-miR-6734-5p, hsa-miR-483-3p, hsa-miR-485-5p, hsa-miR-511-3p, hsa-miR-510-5p, hsa-miR-494-3p, hsa-miR-557, hsa-miR-3907, hsa-miR-4719, hsa-miR-4524b-3p, hsa-miR-4433a-5p, hsa-miR-301b-3p, hsa-miR-1277-5p, hsa-miR-6810-5p, hsa-miR-196a-5p, hsa-miR-659-3p,
hsa-miR-4747-5p, hsa-miR-30c-2-3p, hsa-miR-24-3p, hsa-miR-4725-3p, hsa-miR-4284, hsa-miR-6873-5p, hsa-miR-6074, hsa-miR-5582-3p, hsa-miR-424-5p, hsa-miR-619-5p, hsa-miR-570-3p, hsa-miR-4468, hsa-miR-510-3p, hsa-miR-6808-5p, hsa-miR-4433a-3p, hsa-miR-7977, hsa-miR-96-5p, hsa-miR-503-5p, hsa-miR-6506-5p, hsa-miR-204-5p, hsa-miR-627-3p, hsa-miR-205-3p, hsa-miR-4436b-3p, hsa-miR-504-3p, hsa-miR-1307-3p,
hsa-miR-1304-3p, hsa-miR-4668-5p, hsa-miR-3140-5p, hsa-miR-30b-5p, hsa-miR-30c-1-3p, hsa-miR-1273h-5p, hsa-miR-514b-5p, hsa-miR-6884-5p, hsa-miR-378a-3p, hsa-miR-593-5p, hsa-miR-4302, hsa-miR-34a-5p, hsa-miR-8089, hsa-miR-4465, hsa-miR-6801-5p, hsa-miR-383-3p, hsa-miR-6078, hsa-miR-4536-5p, hsa-miR-5692a, hsa-miR-130b-3p, hsa-miR-6835-3p, hsa-miR-6165, hsa-miR-423-5p, hsa-miR-4524a-5p, hsa-miR-1267,
hsa-miR-4722-3p, hsa-miR-4502, hsa-miR-4488, hsa-miR-214-3p, hsa-miR-876-3p, hsa-miR-4524b-5p, hsa-miR-320c, hsa-miR-4477b, hsa-miR-6838-3p, hsa-miR-124-3p, hsa-miR-1301-3p, hsa-miR-3187-3p, hsa-miR-133a-3p, hsa-miR-365a-3p, hsa-miR-19a-3p, hsa-miR-367-5p, hsa-let-7f-5p, hsa-miR-3616-3p, hsa-miR-4701-5p, hsa-miR-7159-3p, hsa-miR-6772-3p, hsa-miR-4533, hsa-miR-1298-3p, hsa-miR-8087, hsa-miR-6754-5p,
hsa-miR-625-5p, hsa-miR-367-3p, hsa-miR-4762-5p, hsa-miR-1297, hsa-miR-4716-3p, hsa-miR-548aa, hsa-miR-96-3p, hsa-miR-4482-3p, hsa-miR-1272, hsa-miR-19b-3p, hsa-miR-4433b-5p, hsa-miR-548az-5p, hsa-miR-149-3p, hsa-miR-6744-5p, hsa-miR-320a-3p, hsa-miR-181b-5p, hsa-miR-377-5p, hsa-miR-483-5p, hsa-miR-4311, hsa-miR-3177-3p, hsa-miR-125a-3p, hsa-miR-3184-5p, hsa-miR-4534, hsa-miR-649, hsa-miR-6848-5p,
hsa-miR-6838-5p, hsa-miR-548s, hsa-miR-7160-5p, hsa-miR-6499-3p, hsa-miR-362-3p, hsa-miR-1296-5p, hsa-miR-5190, hsa-miR-580-3p, hsa-miR-671-5p, hsa-miR-571, hsa-miR-4736, hsa-miR-940, hsa-miR-6879-5p, hsa-miR-6878-3p, hsa-miR-365b-3p, hsa-miR-4478, hsa-miR-4432, hsa-miR-323a-5p, hsa-miR-939-3p, hsa-miR-129-1-3p, hsa-miR-196b-5p, hsa-miR-4297, hsa-miR-26a-5p, hsa-miR-6794-5p, hsa-miR-766-3p,
hsa-miR-155-5p, hsa-miR-6831-3p, hsa-miR-567, hsa-miR-564, hsa-miR-320d, hsa-miR-125b-5p, hsa-miR-32-5p, hsa-miR-15a-5p, hsa-miR-92b-5p, hsa-miR-507, hsa-miR-3144-5p, hsa-miR-4763-3p, hsa-miR-6515-3p, hsa-miR-6778-5p, hsa-miR-1322, hsa-miR-3177-5p, hsa-miR-32-3p, hsa-miR-149-5p, hsa-miR-4687-3p, hsa-miR-4645-3p, hsa-miR-497-5p, hsa-miR-5006-5p, hsa-miR-106a-3p, hsa-miR-6127, hsa-miR-548c-3p,
hsa-miR-6727-3p, hsa-miR-4638-5p, hsa-miR-363-3p, hsa-miR-382-3p, hsa-miR-8485, hsa-miR-346, hsa-miR-4717-5p, hsa-miR-6728-3p, hsa-miR-4268, hsa-miR-593-3p, hsa-miR-4255, hsa-miR-6818-3p, hsa-miR-330-3p, hsa-miR-4738-3p, hsa-miR-6890-3p, hsa-miR-6788-5p, hsa-miR-645, hsa-miR-4755-3p, hsa-miR-4793-5p, hsa-miR-665, hsa-miR-92a-3p, hsa-miR-1260b, hsa-miR-548ap-3p, hsa-miR-7703, hsa-miR-30d-5p,
hsa-miR-4632-5p, hsa-miR-1251-3p, hsa-miR-495-3p, hsa-miR-4281, hsa-miR-3134, hsa-let-7c-5p, hsa-miR-5585-3p, hsa-miR-3198, hsa-miR-98-5p, hsa-miR-548x-3p, hsa-miR-1827, hsa-miR-3646, hsa-miR-1226-5p, hsa-miR-223-5p, hsa-miR-1266-3p, hsa-miR-193b-3p, hsa-miR-4270, hsa-miR-181d-5p, hsa-miR-181a-2-3p, hsa-miR-493-5p, hsa-miR-499a-5p, hsa-miR-20a-5p, hsa-miR-3675-5p, hsa-miR-4677-5p, hsa-miR-4772-3p,
hsa-miR-590-5p, hsa-miR-6721-5p, hsa-miR-1233-5p, hsa-miR-577, hsa-miR-4476, hsa-miR-125a-5p, hsa-miR-7150, hsa-miR-548ar-3p, hsa-miR-425-3p, hsa-miR-6893-5p, hsa-miR-421, hsa-miR-6771-5p, hsa-miR-548p, hsa-miR-3665, hsa-miR-23a-3p, hsa-miR-548at-5p, hsa-miR-100-3p, hsa-miR-4775, hsa-miR-1321, hsa-miR-9-5p, hsa-miR-548a-3p, hsa-miR-539-5p, hsa-miR-6876-5p, hsa-miR-6890-5p, hsa-miR-27b-3p,
hsa-miR-4524a-3p, hsa-miR-3941, hsa-miR-615-3p, hsa-miR-5697, hsa-miR-6514-5p, hsa-miR-30b-3p, hsa-miR-15b-5p, hsa-miR-331-3p, hsa-miR-513c-5p, hsa-miR-760, hsa-miR-548j-3p, hsa-miR-6507-3p, hsa-miR-1237-5p, hsa-miR-8064, hsa-miR-7515, hsa-miR-3689b-3p, hsa-miR-555, hsa-miR-7845-5p, hsa-miR-3126-5p, hsa-miR-582-5p, hsa-miR-4728-5p, hsa-miR-212-5p, hsa-miR-103a-2-5p, hsa-miR-335-5p, hsa-miR-93-3p,
hsa-miR-485-3p, hsa-miR-142-3p, hsa-miR-4766-5p, hsa-miR-5683, hsa-miR-6799-5p, hsa-miR-3924, hsa-miR-548aj-3p, hsa-miR-3189-5p, hsa-miR-1255b-5p, hsa-miR-2467-3p, hsa-miR-3185, hsa-miR-342-3p, hsa-miR-4510, hsa-miR-137-3p, hsa-miR-140-3p, hsa-miR-6845-3p, hsa-miR-6744-3p, hsa-miR-877-5p, hsa-let-7b-5p, hsa-miR-605-5p, hsa-miR-4496, hsa-miR-6129, hsa-miR-329-3p, hsa-miR-548aq-3p, hsa-miR-6785-5p,
hsa-miR-29b-2-5p, hsa-miR-548n, hsa-miR-141-3p, hsa-miR-6741-3p, hsa-miR-3163, hsa-miR-1255a, hsa-miR-4667-5p, hsa-miR-92b-3p, hsa-miR-6715a-3p, hsa-miR-5004-3p, hsa-miR-18a-3p, hsa-miR-548ae-3p, hsa-miR-484, hsa-miR-320b, hsa-miR-8085, hsa-miR-486-3p, hsa-miR-545-3p, hsa-miR-4699-3p, hsa-miR-5581-5p, hsa-miR-6779-3p, hsa-miR-324-3p, hsa-miR-6883-5p, hsa-miR-561-3p, hsa-miR-129-2-3p, hsa-miR-3124-3p,
hsa-miR-5087, hsa-miR-3664-3p, hsa-miR-129-5p, hsa-miR-3622a-5p, hsa-miR-3929, hsa-miR-4777-3p, hsa-miR-6871-5p, hsa-miR-6760-3p, hsa-miR-190a-3p, hsa-miR-766-5p, hsa-miR-548t-3p, hsa-miR-21-5p, hsa-miR-4441, hsa-miR-7106-5p, hsa-miR-539-3p, hsa-miR-5196-3p, hsa-miR-6798-5p, hsa-miR-4649-3p, hsa-miR-1185-1-3p, hsa-miR-4789-3p, hsa-miR-4756-5p, hsa-miR-4707-3p, hsa-miR-548az-3p, hsa-miR-767-5p, hsa-miR-505-3p,
hsa-miR-3614-3p, hsa-miR-578, hsa-miR-548ah-3p, hsa-miR-4687-5p, hsa-miR-26b-5p, hsa-miR-6780a-5p, hsa-miR-3682-3p, hsa-miR-1283, hsa-miR-4653-3p, hsa-miR-4286

microRNA set: gluconeogenesis (GO:0006094)
